Organism: Homo sapiens
Source: miEAA, GO Annotations indirect mature

microRNAs (8):
hsa-miR-142-3p, hsa-miR-192-5p, hsa-miR-196a-5p, hsa-miR-215-5p, hsa-miR-218-5p, hsa-miR-32-5p, hsa-miR-548c-3p, hsa-miR-92b-3p

microRNA set: negative regulation of entry of bacterium into host cell (GO:2000536)
